MIER3 (Homo sapiens): relations recorded in curated interaction databases

MIER3 interacts with BAHD1 (BioGRID) [PMID 33961781]; C16orf87 (IntAct/BioGRID) [PMID 28514442, 33961781]; H2AC11 (BioGRID) [PMID 33961781]; H2AC13 (BioGRID) [PMID 33961781]; H2AC15 (BioGRID) [PMID 33961781]; H2AC16 (BioGRID) [PMID 33961781]; H2AC17 (BioGRID) [PMID 33961781]; H2AC20 (BioGRID) [PMID 33961781]; H2AC4 (BioGRID) [PMID 33961781]; H2AC8 (BioGRID) [PMID 33961781]; H2AJ (BioGRID) [PMID 33961781]; H2AX (IntAct/BioGRID) [PMID 28514442, 33961781]; H2AZ1 (BioGRID) [PMID 28242625, 33961781]; H2BC1 (IntAct/BioGRID) [PMID 26186194, 28514442, 33961781]; H2BC10 (BioGRID) [PMID 33961781]; H2BC26 (BioGRID) [PMID 33961781]; H2BC4 (BioGRID) [PMID 33961781]; H2BC6 (BioGRID) [PMID 33961781]; H2BC7 (BioGRID) [PMID 33961781]; H2BC8 (BioGRID) [PMID 33961781]; HDAC1 (IntAct/BioGRID) [PMID 23752268, 28514442, 33961781, 35271311]; HDAC2 (IntAct/BioGRID) [PMID 21258344, 33961781, 35271311]; IGSF21 (BioGRID) [PMID 33961781]; MCRS1 (IntAct/BioGRID) [PMID 32296183]; MICAL1 (BioGRID) [PMID 33961781].
MIER3 interacts with STK16 (IntAct/BioGRID) [PMID 32296183]; VIRMA (BioGRID) [PMID 29507755]; WIZ (IntAct/BioGRID) [PMID 26496610].